base conversion or substitution editing
Canis lupus familiaris, Gene Ontology annotations

Any base modification or substitution events that result in alterations in the coding potential or structural properties of RNAs as a result of changes in the base-pairing properties of the modified ribonucleoside(s).

Identifier: GO:0016553
Synonyms: base conversion/substitution editing
Parent terms: is a RNA modification
Child terms with annotated genes: adenosine to inosine editing (6); cytidine to uridine editing (7)
Aspect: biological process
Evidence codes: IEA electronic annotation

Genes annotated directly (1):
- ADARB1 (adenosine deaminase RNA specific B1): involved in, IEA

Further genes annotated to more specific terms (12):
- A1CF (APOBEC1 complementation factor)
- ADARB2 (adenosine deaminase RNA specific B2 (inactive))
- ADAD2 (adenosine deaminase domain containing 2)
- ADAD1 (adenosine deaminase domain containing 1)
- APOBEC1 (apolipoprotein B mRNA editing enzyme catalytic subunit 1)
- ADAR (adenosine deaminase RNA specific)
- RBM47 (RNA binding motif protein 47)
- ADAT2 (adenosine deaminase tRNA specific 2)
- AICDA (activation induced cytidine deaminase)
- APOBEC2 (apolipoprotein B mRNA editing enzyme catalytic subunit 2)
- APOBEC3Z3 (apolipoprotein B mRNA editing enzyme, catalytic polypeptide-like 3Z3)
- APOBEC3Z1 (apolipoprotein B mRNA editing enzyme, catalytic polypeptide-like 3Z1)
